Disease: myasthenia gravis
Species: Homo sapiens
Database: Alliance of Genome Resources disease annotations
Description: An autoimmune disease of the nervous system that has material basis in antibodies to acetylcholine receptors at the neuromuscular junction, has symptom ptosis, has symptom diplopia, has symptom dysphagia, has symptom dysarthria, has symptom muscle weakness and has symptom shortness of breath.
Identifier: DOID:437
Synonyms: generalized myasthenia gravis
Parent terms: is a autoimmune disease of musculoskeletal system; is a autoimmune disease of peripheral nervous system; is a neuromuscular junction disease
Child terms with annotated genes: congenital myasthenic syndrome 6 (1)
Evidence codes: IAGP association of genotype and phenotype; IDA direct assay; IEA electronic annotation; IEP expression pattern; IMP mutant phenotype

Associated genes (29):
- CTSL (cathepsin L): marker via orthology, IEA based on Ctsl (Rno)
- MYOG (myogenin): marker via orthology, IEA based on Myog (Rno)
- IL15 (interleukin 15): marker via orthology, IEA based on Il15 (Rno)
- CHRNA1 (cholinergic receptor nicotinic alpha 1 subunit): implicated, IDA PMID:10606626
- ACHE (acetylcholinesterase (Yt blood group)): implicated, IMP PMID:17986328
- HLA-DQB1 (major histocompatibility complex, class II, DQ beta 1): implicated, IAGP PMID:19561379; IAGP PMID:10593018
- C2 (complement C2): implicated via orthology, IEA based on Cfb (Rno)
- CXCR3 (C-X-C motif chemokine receptor 3): marker, IEP PMID:15843529 | marker via orthology, IEA based on Cxcr3 (Rno)
- ADRB2 (adrenoceptor beta 2): implicated, IAGP PMID:10606977
- CXCL9 (C-X-C motif chemokine ligand 9): marker via orthology, IEA based on Cxcl9 (Rno)
- ESR2 (estrogen receptor 2): marker, IEP PMID:15661863
- C6 (complement C6): implicated via orthology, IEA based on C6 (Rno)
- FAS (Fas cell surface death receptor): marker, IEP PMID:23043710
- C3 (complement C3): marker via orthology, IEA based on C3 (Rno)
- MUSK (muscle associated receptor tyrosine kinase): marker, IEP PMID:26025053; IEP PMID:22218276 | implicated via orthology, IEA based on Musk (Rno)
- ARPC5 (actin related protein 2/3 complex subunit 5): marker via orthology, IEA based on Arpc5 (Rno)
- CD40LG (CD40 ligand): implicated via orthology, IEA based on Cd40lg (Rno)
- IL2RB (interleukin 2 receptor subunit beta): implicated, IAGP PMID:20728947
- RAPSN (receptor associated protein of the synapse): marker via orthology, IEA based on Rapsn (Rno)
- CHRM1 (cholinergic receptor muscarinic 1): implicated, IMP PMID:17764462
- IL23R (interleukin 23 receptor): marker via orthology, IEA based on Il23r (Rno)
- IL4R (interleukin 4 receptor): marker via orthology, IEA based on Il4r (Rno)
- IL2RA (interleukin 2 receptor subunit alpha): implicated via orthology, IEA based on Il2ra (Rno)
- CXCL10 (C-X-C motif chemokine ligand 10): marker, IEP PMID:15843529 | marker via orthology, IEA based on Cxcl10 (Rno)
- CTSV (cathepsin V): marker via orthology, IEA based on Ctsl (Rno)
- PTPN22 (protein tyrosine phosphatase non-receptor type 22): implicated, IAGP PMID:19693092
- CFB (complement factor B): implicated via orthology, IEA based on Cfb (Rno)
- HLA-DRB1 (major histocompatibility complex, class II, DR beta 1): implicated, IAGP PMID:21924912; IAGP PMID:15003812
- HLA-DQA1 (major histocompatibility complex, class II, DQ alpha 1): implicated, IAGP PMID:19561379; IAGP PMID:10593018

Further genes annotated to more specific terms (1):
- CHAT (choline O-acetyltransferase)
